Transcription factor: HOXC5 (homeobox C5)
Species: Homo sapiens
Database: ChEA3 tissue library, other lower GI
Content: genes co-expressed with the factor in samples of this tissue

Co-expressed genes (300):
EIF4A1P6, ERP29P1, CLEC4G, ALG1L3P, RPL23AP71, RP11-613F22.7, UBE2DNL, ABCD1P5, AC011753.6, RP11-1042B17.2, RP11-719N22.1, RP11-123C5.5, RP11-293G6__B.8, RP11-10G12.1, RPS27P23, UBBP4, RP11-249L21.4, RP11-956J14.2, AC015849.14, RPL15P1, RPL5P33, RP11-1134I14.4, IGKV1OR10-1, CALHM3, RP11-219I21.1,
CDH22, RP11-659G9.1, ZSCAN5B, RP11-254G11.1, MFAP1P1, PSMB3P2, ATP5F1BP1, RP11-615I16.1, AP000620.1, CTB-133G6.1, RPL7P20, NPM1P24, PPIAP11, PSD, RP5-988G15.1, AB019441.29, RP11-190C22.1, RP11-259P6.3, AOC3, CCND3P1, ASMT, RP11-30K9.1, GRIN2D, RP5-1057J7.1, RP11-97O12.3,
SMTN, XRCC6P4, KCNH2, FAM20C, RP4-566D2.1, SPEG, MMP23B, SRF, ASB2, TMED10P1, C11orf96, LIMS2, MICALL1, TSPAN18, GAPDHP32, CNN1, HOXC8, TAGLN, RPL7P44, RPL5P15, MYL9, HOXC6, AC009120.8, KCNQ4, RPL21P107,
PLXNB3, JPH3, EMILIN1, ARSI, TPM2, NKX2-3, CPXM2, JPH2, DPT, PGM5, MAPK4, ANXA6, RP11-234N17.1, PDLIM7, MN1, FABP5P3, RP11-212D19.5, THRA, NPIPB1P, FHL1, KDM6B, RP11-299L17.1, ZNF322P1, SORBS1, CAVIN1,
ITPKB, COL16A1, MYH11, HTRA3, EEF1A1P19, H1-10, COL6A2, RGMA, ITGA7, PCP4L1, NFIX, MCAM, BAHCC1, HLX, RIN3, SFRP2, TUBB2A, KLHDC8A, TBC1D1, RP11-1094M14.7, JUND, IGSF9B, LTBP4, RPS24P13, DLGAP3,
CSRP1, GNAO1, RP11-434H6.2, RP3-406A7.3, FRZB, TNXB, HSPB7, EHBP1L1, ADAMTS14, CNGA3, LMNA, RTL3, FNDC1, RP11-112N19.1, CLEC2L, HES4, EFNB1, FOXF1, CSNK1G2, ELN, GRIK5, NTN1, LTBP3, PLPP4, FMOD,
FBRSL1, RP11-339A7.1, SYNPO, FZD7, SLC8A2, PDLIM3, DNAJB5, PPP1R12B, DMPK, PPP1R12C, ACTG2, MAN2B1, PLIN4, PIEZO1, TNRC18, AC255361.1, NEURL1B, LRP5, SMYD1, ARHGEF10L, COLEC12, SVIL, TEAD3, TUBBP1, ANGPTL6,
CMIP, TPM1, CSK, MEIS3, MIB2, RPL6P29, OLIG1, ARHGEF18, EHD1, RXRA, ACTB, IRF2BPL, GPR42, SCN4B, PIM1, NCS1, PODN, CDC42EP5, CCDC80, MAB21L2, MLXIP, CCIN, ZNRF2P1, NACC2, ALDH1B1,
RAPGEF1, DAAM2, TINAGL1, RBPMS2, MAPKAPK2, DUS3L, FCGRT, PLA2G1B, BOC, AC234582.2, TACR2, GPR17, ACTA2, C1QTNF3, HMCN2, SOD3, RPL21P1, SHBG, MSRB3, TLE2, RPL21P131, RPL3P13, DPYSL3, PTGIS, ARAP1,
GPR142, RPL12P2, PROS2P, NRARP, PKD1, MAP7D1, RP11-296A16.1, SKI, SFXN3, TNS1, CACNA1C, MLLT1, RP11-25I15.1, CALM3, HSPB1P1, CBX6, MRGPRF, LAMB2, FOXO6, HSPG2, AEBP1, WNK2, RP11-438L7.3, ENTR1P2, ZNF219,
FOXF2, UBBP1, ANKRD30A, PBXIP1, DAGLA, PKMP3, RPL15P2, SIX3, ADGRL1, DES, GFRA3, PDZD4, SLITRK3, IRAG1, MEGF8, KLF2, NTM, TMEM255A, DUSP8, COL8A2, NGFR, KHSRP, NRP2, ABL1, BCL3,
PLN, HDC, RIPOR3, CEBPA, BMPER, ADCY5, TSC22D4, PLEC, CTSG, RP11-345J13.1, HDAC5, CAMK2N1, DCLK2, RASA4, CIDEA, ELF4, CCN1, GIPC3, ABR, REG4, ANKRD63, PI16, DUSP26, CEBPB, CTBP1
